Lhx6 (LIM homeobox protein 6)
Mus musculus, ChIP-Atlas target genes

Method: ChIP-seq peaks within 1 kb of the transcription start site, averaged over public experiments; at most 1,000 genes are listed

Genes ranked by mean peak score (1000):
Asmt, Oasl1, Stap2, Mpnd, Kat6b, Polr2j, Usp42, Sspn, Zfp869, Dynll1, Rps29, Zfp473, Vrk3, Crppa, Vmn2r4, Slc6a6, Ppwd1, Cenpk, Rps6ka2, Uvrag, Map3k3, Cnbp, Zfp963, Spata31e2, Tigd3,
Tcte3, Dynlt2a2, Ermardl1, Dynlt2a3, Akt2, Tctn2, Psmb2, Wls, Ephb1, Hnrnpc, Ogt, Ermardl2, Sumo2, Mdc1, Dolpp1, Gng7, Nnt, Pou2f1, Map9, Dnaaf9, Dusp7, Tdrd3, Mospd3, Stag3, Gpc2,
Dnajb5, Tspyl2, Zfp521, Asb1, Nktr, Hif1a, Hmgb2, Gm9222, Oard1, Nfya, Katnal2, H3c6, Napa, Sox9, Kdm4b, Ermard, Rbm39, Rab40c, Tmem65, Frmd5, Kctd9, Cdca2, Ccdc88a, Ivd, Ywhaz,
Pop5, Fbxw7, Cyb5a, Pou3f3, Hspa14, Cdnf, Tmem167b, Gatad2b, Zfyve26, Rad51b, H3f3b, Cyp2j9, Stx5a, Sel1l, Tex54, Tmco6, Rdh11, Mettl25, Med26, Ccdc59, Pbx2, Dnajc30, Bud23, H1f4, Cadm1,
Nup133, Hmg20b, Prkrip1, Ppp4r3a, Anapc10, Abce1, Pdia4, Mbd3, Mbip, Ier5, Stag1, Tgfbr3, Rbm25, Zfp866, Tmem116, Mccc1, Erp29, Rspry1, Psme3ip1, Polr1f, Slc43a2, Rab3gap2, Mis12, Derl2, Coq7,
Gpr176, Rgs9, Lix1l, Mllt10, Cdc6, Tmem94, Tmed5, Nfat5, Cnot3, Ccdc18, Tmem183a, Zfpl1, Cdca5, Pip4p2, Gtf2h3, Eif2b1, Tesk2, Kmt5a, Gm13290, Gm13289, Gm13285, Atl3, Ripor2, Cat, Polr2m,
Nras, H3c13, H2bc18, Dusp23, Zfp964, Noc4l, Ddx51, Rrm1, Nolc1, Ubald2, Ssu72, Nid2, Mllt1, Fmn1, Naa40, M6pr, Tmc6, Tmem41b, Glul, Rnps1, Commd4, Asxl2, Txnip, Tmem176b, Lingo2,
Ddx10, Trim24, Ppm1b, H4c18, Wdr45b, Tecta, Fam53a, Stk25, Rnf5, Glo1, Micu2, Itm2c, Anapc15, Zdhhc5, Hexim2, Rabl3, Os9, Metap1d, Lamp1, Ilf2, Gtf2e1, AU041133, Lss, Dus4l, Ddx20,
Cog5, Ciart, Ptprs, Poglut3, Phf20, Ndufa10, Eef1e1, Pcgf1, Osbp, Nup153, Adnp, Kat7, E4f1, Avpi1, Zdhhc3, Exosc7, Setd1b, Hdac2, H4c3, H3c11, Guf1, Sox4, Phf5a, Pank4, Aco2,
Rpn2, Mroh8, H4f16, Eapp, Cep295, Tada2b, Uqcc5, Rpl27, Cfap184, Snrpg, Fxn, Zmym6, Tnrc6c, Tex14, Terf1, Scd2, Reep6, Pcsk4, Tbx2, Prkcsh, Gan, Odad3, Utp15, Pgp, Mfsd1,
Med13, Ankra2, Smpd4, Med18, St3gal4, Sptbn1, Sf3b2, Nr3c1, Mafa, H1f2, Clcn3, BC003965, Zfp143, Tmem19, Sertad1, Imp4, Depdc1a, Cntn4, Vma22, Steep1, Zfp280d, Ywhae, Trim35, Rbm15, Dnajc27,
Cyp51, Zfp39, H3c3, Arid4a, Trmo, Racgap1, Poln, Haus3, Fut8, Esyt2, Rnf7, Rgl1, Ndufa13, Lcorl, Canx, Bahd1, Asf1b, Arpc5, Chlsn, Wdr74, Rmnd5a, Kctd7, Glce, Ddhd2, Cwc22,
Snx15, Mrpl2, Morc2a, Klf6, Klc4, H4c1, H2aj, Dyrk2, Zfp207, Ttc9c, Topors, Tzmp1, Ints13, Hnrnpul2, Fgfr1op2, Wwc2, Wdr6, Tmem250, Tbc1d31, Rps5, Proser3, Lrch4, Hspb6, H4c11, Cep55,
Cdca7l, Xrcc6, Rbm46, Iqch, Desi1, Aagab, Pou2af2, Snx18, Snn, Rnf130, Ndst1, Zfp560, Zfp317, Ube2e2, Txnl4a, Svep1, Scfd2, Ryk, Rps6, Nup54, Mtf1, Kmt2d, H4c9, H2bc24, H2bc23,
H2ac24, H2ac23, Naa12, Frem1, Caap1, Ate1, Adarb2, Washc2, Serbp1, Sdf4, Prkar1a, Bahcc1, B3galt6, Zfp46, Setd3, Sacm1l, Rab6a, Mrnip, Luc7l2, H2bc1, H2ac1, Dnpep, Ddx49, Cope, Ccnk,
Birc6, Tcp1, Nsrp1, Mrpl18, Kifc1, Cnot1, Washc4, Tmem80, Kdm4c, Gid4, Deaf1, Cic, Setd5, Rps9, Immt, H4c2, Arf2, Ube2f, Rnf166, Lrrtm2, Kif20a, Get1, Ctu2, Brd8, Agpat5,
Tecpr1, Pan2, Ercc6, Arl6ip1, Psmd5, Pabpn1, Mthfd1, Hnrnpab, Zfp91, Sec23ip, Oaz1, Nudt5, Lpxn, H2bc11, H2ac11, Dctpp1, Cdc123, Zgrf1, Vps18, Thoc1, Satl1, Rpusd2, Pacrgl, Nipbl, Ndufb5,
Mrpl47, Lypd9, Larp7, Hint3, Haus5, H2bc13, H2ac13, Arpc2, Ambn, Rbm8a, Nucks1, Cops7a, Twf1, Tssc4, Sap30, Mapk8ip1, Aip, Aasdh, Wbp4, Ulk4, Tle6, Ss18l2, Sphk2, Slc35d2, Rpl18,
L3mbtl2, Elf1, Meiosin, Abraxas1, Jund, G2e3, Cherp, Samd4, Polg, Oxnad1, Kpnb1, Kdm3a, H4c12, Dph3, Denr, Dazap1, Ypel5, Usp47, Tmem11, Smim13, Mrpl1, Knl1, Cers6, Alad, Pxdn,
Pcm1, Zfp763, Sirt2, Nfkbib, Mrpl45, Kti12, Zfp868, Slc11a2, H3c7, H2bc9, Gpr135, Eloc, Cdc5l, Ahcyl1, Abcf2, Ypel1, Ubxn6, Sec16a, Rpa2, Htra2, Hnrnpa2b1, Hdgfl2, Elavl2, Cenpt, Cbx3,
Qtgal, Tmem185b, Rad50, Polr1b, Nap1l5, Msantd4, Magohb, Lyrm7, Golga1, Gar1, Ect2, Cacng2, Bcas3, Tecr, Pacs2, Etv5, Dcaf11, Ccar1, Abhd18, H4c6, Esrrg, Eif2ak3, Crlf3, Cltc, Tektl1,
Agfg2, Usp1, Tob1, Sap30bp, Recql5, Ranbp2, Gpn3, Gbe1, Fam216a, Eya3, Epn1, Eci1, Wasf1, Nme1, Cry1, Cdc40, Axin2, Acot2, Brd10, Uspl1, Tedc1, Slmap, Gipc1, Calm3, A430033K04Rik,
Tctn3, Smim7, Rpl13, Rnf8, Ptbp3, Nipsnap2, Mboat2, H4c17, Gorasp2, Entpd1, Eif4g2, Ddx59, Bcl7b, Tubg1, Skic3, Syvn1, Retreg3, Pyroxd1, Naca, Msh2, H2bc12, H2ac12, Cks2, Brca2, Bcl2l11,
Arsk, Vps33a, Pip4p1, Garem1, Dusp18, Dpysl2, Brpf1, Brip1, Birc2, Adprh, Actr1b, 4921536K21Rik, Zfand2a, Sumo3, Stmn1, Pcbp1, Leng1, Hmgxb3, H3c10, Gabpb2, Fh1, Acaa1a, Vta1, Umad1, Ubxn7,
Tbccd1, Srcap, Spink10, Rpa3, Psma2, Pccb, Nup214, Mrpl32, Med9, Lipa, Hps5, H2-M3, Gtf2h1, Gas2, Fbxo38, Fancf, Dnajb11, Dcp1b, Ccdc90b, Bod1l, Zfp428, Xrn2, Tra2a, Smim10l1, Sc5d,
Pnpla8, Pkm, Pcif1, Pcdh18, Parp6, Osgep, Kash5, Gramd1b, Galc, Apex1, Thap1, Rmi1, Rbm5, Psmd4, Ppfibp2, Polr2g, Nus1, Mapk7, Hspa12a, Hnrnpk, H4c8, H2bc4, H2ac6, Eno4, Stard7,
Pals1, Miip, Irf8, Gnb2, Fv1, Ercc6l2, Ctnnd1, Aktip, Ubl3, Synm, Ska2, Rpp38, Rmnd1, Rad21, Prr11, Plpp1, Paip2, Kxd1, Kdm2b, H3c2, Elovl5, Dcph1, Alkbh5, 4930503B20Rik, U2surp,
Top3a, Tfrc, Spty2d1, Smcr8, Klf9, H2ac19, H2ac18, Fnbp4, Fads1, Elp6, Drc8, Cpsf6, Capn10, Abcd3, Zfp692, Tpt1, Taf15, Afg2a, Rbm4b, Nudt6, Map3k7, Hip1, Fyco1, Fmc1, Dhx16,
Zfp719, Zfat, Zc3hav1l, Tasor2, Snx17, Sgce, Sde2, Rxrg, Pitrm1, Peg10, Paip2b, Man1b1, Ipp, Hagh, Gpatch3, Fahd1, Eif2b4, Calm1, Wdr4, Utp23, Rwdd1, Rab5b, Fasn, Dnajc13, Prpf3,
Prkag2, Dnajb6, Cc2d1a, Brme1, Wdr31, Tmx2, Tmem120b, Tcta, Rhoa, Rft1, Slc60a2b, Med19, Maz, Isoc2a, Ier5l, Hdhd5, Fndc3b, Fmnl3, Ergic2, Cox18, Clasp2, Zfp799, Stk32c, Srek1, Snapc5,
Saysd1, Lrrc27, 2310061I04Rik, Trap1, Sarnp, Rbm22, Ormdl2, Nup50, Mcm10, Katnal1, Kansl2, Inpp5f, H3c4, H2bc14, Fgf5, Cdk19, Ccdc66, Ube2d3, Top2a, Tmco1, Phip, Mrpl40, Laptm4a, Hira, Gnpat,
Disp1, Fsaf1, Zmat5, Uqcr10, Rrp1, Ppat, Pigc, Phf7, Paics, Npc2, Isca2, H4c14, Ddx39b, Bloc1s5, Bap1, Alkbh7, 4930558K02Rik, Tent2, Prelid3a, Kdm5a, Ikbip, Hjurp, Fnip2, Ficd, Ccdc171,
Camta1, Apaf1, A730008H23Rik, Tnks2, Tle3, Rccd1, Pla2g6, Nfyb, Mrpl17, Med21, Fbxo25, Chrac1, Ccdc167, Calm2, Birc5, Smdt1, Smarca4, Polr1d, Pex2, Nphp4, Mid1, Lnx2, Kcnab2, Itsn1, Dars2,
Csde1, Cryzl1, Cdk13, Zranb3, Trip6, Ssna1, Srsf3, Slc25a38, Rad51ap1, R3hdm1, Pold2, Pih1d1, Mapk1, Ferry3, Atic, Anapc2, Aldh16a1, Tspan14, Tbc1d10b, Srp68, Shld2, Pdss2, Parp11, Ncam1, Mylpf,
Me2, Leng8, Ist1, Hnrnpm, Glud1, Gins3, Ddx42, Cdc42se2, Ccdc47, Ascc1, Arl15, Anapc16, Zfp451, Zc3h15, Ypel3, Vps29, Tuba1b, Triap1, Tmcc1, Slc35c1, Rfx7, Rad9b, Otud5, Leprot, Gm13287,
Gm13275, Gatc, Exosc5, Emc7, Cdh10, Cdadc1, Brms1, Bckdha, Aacs, Znrf2, Wdr53, Upf3a, Txnl1, Trmt44, Tmem267, Ticrr, Tfg, Nme7, Mpp7, Iars1, Greb1, Fbxo45, Fam53c, Fam149b, Ecd,
Cyb5b, Copz1, Blzf1, Tbce, Riok2, Pcf11, Ncapd2, Mxd4, Mrpl51, Mafg, Elac2, Casp8ap2, Vcp, Smg5, Slc25a28, Rbks, Rab14, Prpf38b, Ilf3, Cwc25, Babam2, Auh, Anapc5, Zfp445, Son,
Sfpq, S1pr2, Ppp1r15b, Ppm1k, Pbld2, Odf2l, Ngdn, Mob3a, Izumo4, Igf1r, Hspa8, Hnrnph3, H2bc7, H2ac7, Gart, Ddx41, Cgrrf1, Atp13a2, Zc3h3, Wdr36, Usp35, Usp20, Tmed1, Stc1, Sgo1,
Ppp6r3, Mphosph9, Lbr, Kif5c, Kctd21, Kctd20, Fdft1, Fcho2, Dele1, BC005624, Mtrfr, Wdr90, Txndc12, Tube1, Tspyl1, Tmem256, Rere, Ppib, Nlgn2, Lamtor5, H2ac10, Fam229b, Crtc1, Cntln, Btf3l4,
Alkbh3, Zc3h6, Zbtb11, Tmem259, Srsf7, Snrnp25, Rpl10a, Rhbdd2, Rab5if, Ptrhd1, Msh3, Mpc2, Gpr180, Get4, Dnajb9, Dhfr, Dcaf6, Cenpo, Ankrd54, Slc41a1, Siva1, Prorp, Ppm1a, Matr3, Map3k2
